Organism: Danio rerio
Source: FishEnrichr library Phenotype GeneRIF Predicted zscore
Set type: genes predicted for the term from their co-expression with genes already linked to it

Genes (60):
- ackr3b (atypical chemokine receptor 3b)
- ajuba (ajuba LIM protein)
- akt2 (AKT serine/threonine kinase 2)
- alcamb (activated leukocyte cell adhesion molecule b)
- amotl2a (angiomotin like 2a)
- arf1 (ARF GTPase 1)
- bms1 (BMS1 ribosome biogenesis factor)
- boc (BOC cell adhesion associated, oncogene regulated)
- cdon (cell adhesion associated, oncogene regulated)
- cemip2 (cell migration inducing hyaluronidase 2)
- cldne (claudin e)
- cnn2 (calponin 2)
- col18a1a (collagen type XVIII alpha 1 chain a)
- creb3l2 (cAMP responsive element binding protein 3 like 2)
- cxcl12b (C-X-C motif chemokine ligand 12b)
- dld (deltaD)
- dlx3b (distal-less homeobox 3b)
- dvl2 (dishevelled segment polarity protein 2)
- efnb2b (ephrin B2b)
- ephb4b (eph receptor B4b)
- fbl (fibrillarin rRNA 2'-O-methyltransferase)
- fgf3 (fibroblast growth factor 3)
- fgfr1a (fibroblast growth factor receptor 1a)
- frem1b (Fras1 related extracellular matrix 1b)
- ftr82 (finTRIM family, member 82)
- fzd2 (frizzled class receptor 2)
- fzd7a (frizzled class receptor 7a)
- fzd7b (frizzled class receptor 7b)
- gpc4 (glypican 4)
- grhl1 (grainyhead like transcription factor 1)
- id1 (inhibitor of DNA binding 1, HLH protein)
- irx7 (iroquois homeobox 7)
- ism1 (isthmin 1)
- klf17 (KLF transcription factor 17)
- krt8 (keratin 8)
- lamb1a (laminin subunit beta 1a)
- lfng (LFNG O-fucosylpeptide 3-beta-N-acetylglucosaminyltransferase)
- net1 (neuroepithelial cell transforming 1)
- nog1 (noggin 1)
- nrarpa (NOTCH regulated ankyrin repeat protein a)
- pard6gb (par-6 family cell polarity regulator gamma b)
- pcdh18b (protocadherin 18b)
- pes1 (pescadillo ribosomal biogenesis factor 1)
- plod1a (procollagen-lysine, 2-oxoglutarate 5-dioxygenase 1a)
- rab11a (RAB11a, member RAS oncogene family)
- rbmx (RNA binding motif protein X-linked)
- ror2 (receptor tyrosine kinase-like orphan receptor 2)
- sae1 (SUMO1 activating enzyme subunit 1)
- sfrp1a (secreted frizzled-related protein 1a)
- smarca4a (SWI/SNF related BAF chromatin remodeling complex subunit ATPase 4a)
- smo (smoothened, frizzled class receptor)
- snai1a (snail family zinc finger 1a)
- tfap2a (transcription factor AP-2 alpha)
- vangl2 (VANGL planar cell polarity protein 2)
- vclb (vinculin b)
- wls (Wnt ligand secretion mediator)
- wnt5b (wingless-type MMTV integration site family, member 5b)
- yap1 (Yes1 associated transcriptional regulator)
- ybx1 (Y box binding protein 1)
- znf503 (zinc finger protein 503)

Set: roof of mouth development
